Organism: Homo sapiens
Source: ChEA3 tissue library, other lower GI
Content: genes co-expressed with the factor in samples of this tissue

Co-expressed genes (300):
MZT2B, MAGED4B, RAB34, EVA1B, PDLIM4, SEZ6L2, BRF2, NDN, PALM, PPP1R14A, IFI27L2, SSBP4, TOP1MT, PTMS, COX7A1, NRM, HCFC1R1, CCDC85B, TP53, PEMT, TADA3, AC016739.2, LHPP, GYPC, SIX5,
IGFBP2, IFITM1, RPS15A, UQCC2, BEX3, EBF4, MDK, UBXN1, F10, EMP3, SF3A2, TGFB1I1, TRIP6, USP11, RPS28, RPL37, SOX12, COPS6, RBP1, RARRES2, RPL29, MPG, SIVA1, GPX7, RNASEH2C,
UQCRH, SNHG32, HIC1, C12orf57, YIF1A, RPS8, BOK, NT5DC2, A1BG, FBLN7, RPL34, CCDC28B, TCEA2, PLTP, AP2A1, RAB3IL1, SNRPA, NENF, CZIB, MZT2A, ZNF358, APOBEC3C, P3H4, STMN3, ARF5,
LRP3, NUMBL, BANF1, DDAH2, FZD2, RAMP1, DCTN3, CDK4, DGCR6L, PLAC9, PKIG, IFITM2, SNRPD2, RPS12, RAB24, ISYNA1, RPS19, FAM89B, EIF3G, OXA1L, SGF29, CUTA, RRAS, AKT1S1, CHID1,
CAVIN3, PRMT1, SAMD11, SEC61B, CAMK1, SNX17, PFDN5, SNRPN, NELFB, NHP2, CCS, FXYD1, AP2S1, RP11-231P20.6, PRAF2, RPL19, LIMD2, DRAP1, POLR2F, COX6C, NDUFAF2, ERCC1, CDC42EP2, CPNE1, NRXN2,
LINC02572, RPLP2, B4GALT7, UBXN6, PHPT1, AC012314.1, AC012314.2, AC012314.3, AC012314.4, AC012314.5, AC012314.6, CMSS1, DNAJC4, OSBPL5, SLC25A6, SNRPB2, RPS15, LY6E, TIMM44, AIP, NME3, HSPB1, ZNF511, RPS23, METRN,
PDE4A, IFITM3, NDUFAF3, P3H3, NAT14, CTB-63M22.1, BBLN, LSM7, PCDHGC3, COMMD6, XRCC1, CTD-2192J16.22, TAF6, RPL18, LAGE3, PARK7, CSNK2B, EEF1D, RPL36, PLD3, TIMM13, KDELR1, PLOD3, WBP1, DTX1,
MRPS6, CD99, ADISSP, RNF25, NXN, FKBP11, MRPL4, MLST8, SLC2A8, NUDT1, RFX1, KCTD17, MAP7D3, TMEM256-PLSCR3, SELENOM, VKORC1, PTN, CMTM3, PRCC, RPL10, PRKACA, TXN2, ECSIT, ATP1B2, RTL8A,
LDOC1, SRM, ZNF581, MRPS21, RPS20, PYCARD, B4GALT2, TMSB4XP4, ISLR, BAD, UBL7, SYNGR1, NDUFB10, RPL36A, TMA16, NPC2, SRRM3, CUEDC2, ATP5PO, ELOF1, MYG1, GNL1, PIN1, SNAP47, CTDNEP1,
NSA2, HAAO, WNT4, WDR83OS, URM1, CLEC11A, RBMX2, VEGFB, ANKRD13B, RABAC1, FLYWCH2, NACA, CHCHD10, RPS14, RPS9, NME2, NME1, RTF1, RPS13, CKLF, MAP1LC3A, ERGIC3, NDUFB8, NDUFA12, PAM16,
LMF1, HSD17B10, NPM3, GET3, NDUFS6, ATP5MC2, B3GALT6, SNRPB, NSMCE1, PRDX2, TAFA5, ZNF580, SMARCB1, RPL18A, SSR2, MANBAL, APBB1, APRT, PCBP4, ISOC2, TMEM9, VAMP5, SF3B4, NOC2L, CDIP1,
UROD, SNAPC2, PQBP1, CENPB, RPS29, RBM42, DBP, POLR3H, ZNF385A, RPS21, NAA10, AHDC1, NUBP2, SELENOH, R3HCC1, MEA1, RTL8C, FGD1, MRPS26, ZNF428, SSBP3, ARFRP1, STOML2, PTH1R, UXT

Transcription factor: ZNF703 (zinc finger protein 703)
